Compound: PD137557
Species: Homo sapiens
Database: Probes & Drugs

Targets (4):
- BLAIMP-1: covalent
- AMPC: covalent
- BLAZ: covalent
- BLA CMY-2: covalent
